# COHESIN COMPLEX

Organism: Homo sapiens
Source: Enrichr library COMPARTMENTS Curated 2025
Set type: proteins located in a subcellular compartment
Resource: https://compartments.jensenlab.org/Search

Genes (10):
- RAD21 (RAD21 cohesin complex component)
- SGO2 (shugoshin 2)
- REC8 (REC8 meiotic cohesin complex component)
- STAG2 (STAG2 cohesin complex component)
- STAG3 (STAG3 cohesin complex component)
- SMC3 (structural maintenance of chromosomes 3)
- PMEPA1 (prostate transmembrane protein, androgen induced 1)
- SMC1A (structural maintenance of chromosomes 1A)
- SMC1B (structural maintenance of chromosomes 1B)
- RAD21L1 (RAD21 cohesin complex component like 1)
